Disease: platelet-type bleeding disorder 8
Species: Mus musculus
Database: Alliance of Genome Resources disease annotations
Description: A blood platelet disease characterized by mild to moderate mucocutaneous bleeding and absence of adenosine phosphate induced platelet aggregation that has material basis in homozygous or compound heterozygous mutation in the P2RY12 gene on chromosome 3q.
Identifier: DOID:0060692
Synonyms: ADP platelet receptor P2Y12 defect; BDPLT8; bleeding disorder due to P2RY12 defect; bleeding disorder, P2RY12; bleeding disorder, P2RY12-related; IMPAIRED ADP-INDUCED PLATELET AGGREGATION
Parent terms: is a autosomal recessive disease; is a blood platelet disease; is a Inherited Blood Coagulation Disease; is a Hemorrhage
Evidence codes: IEA electronic annotation; TAS traceable author statement

Associated genes (1):
- P2ry12 (purinergic receptor P2Y, G-protein coupled 12): implicated, TAS (P2ry12<tm1Cjf>) PMID:11413167; TAS (P2ry12<tm1Pcon>) PMID:12897207 | implicated via orthology, IEA based on P2RY12 (Hsa)
